Organism: Xenopus tropicalis
Source: Alliance of Genome Resources disease annotations
Evidence codes: IEA electronic annotation

Associated genes (1):
- braf (B-Raf proto-oncogene, serine/threonine kinase): implicated via orthology, IEA based on BRAF (Hsa)

Disease: cardiofaciocutaneous syndrome 1
A cardiofaciocutaneous syndrome that has material basis in heterozygous mutation in the BRAF gene on chromosome 7q34.
Identifier: DOID:0111460
Synonyms: CFC1
Parent terms: is a autosomal dominant disease; is a cardiofaciocutaneous syndrome
